righting reflex
Canis lupus familiaris, Gene Ontology annotations

A reflex process in which an animal immediately tries to turn over after being placed in a supine position.

Identifier: GO:0060013
Synonyms: righting response
Parent terms: is a reflex
Aspect: biological process
Evidence codes: IEA electronic annotation

Genes annotated directly (1):
- SHANK1 (SH3 and multiple ankyrin repeat domains 1): involved in, IEA
